Organism: Rattus norvegicus
Source: Alliance of Genome Resources disease annotations
Evidence codes: IEA electronic annotation

Associated genes (1):
- Col11a1 (collagen type XI alpha 1 chain): implicated via orthology, IEA based on COL11A1 (Hsa)

Disease: Marshall syndrome
An ectodermal dysplasia characterized by hypoplasia of the maxilla, nasal bones, and frontal sinuses, as well as calvarial thickening, myopia, early-onset cataracts, and sensorineural hearing loss that has material basis in heterozygous or homozygous mutation (most frequently affecting splice sites) in the COL11A1 gene on chromosome 1p21.1. Mutations, typically null, in the COL11A1 gene may also cause Stickler syndrome.
Identifier: DOID:0111510
Synonyms: deafness, myopia, cataract, saddle nose-Marshall type; MRSHS
Parent terms: is a sensorineural hearing loss; is a ectodermal dysplasia; is a osteochondrodysplasia; is a cataract; is a Craniofacial Abnormalities
